# protein heterodimerization activity

Organism: Rattus norvegicus
Source: Gene Ontology annotations
Aspect: molecular function
Evidence codes: EXP inferred from experiment; IBA biological aspect of ancestor; IDA direct assay; IEA electronic annotation; IMP mutant phenotype; IPI physical interaction; ISO sequence orthology; ISS sequence or structural similarity

Binding to a nonidentical protein to form a heterodimer.

Genes annotated directly (36):
- Abcd1 (ATP binding cassette subfamily D member 1): enables, IDA PMID:28258215
- Abcd2 (ATP binding cassette subfamily D member 2): enables, IDA PMID:28258215
- Adcy8 (adenylate cyclase 8): enables, IMP PMID:11856299
- Add3 (adducin 3): enables, IDA PMID:7592723
- Adora1 (adenosine A1 receptor): enables, IPI with P2ry1 PMID:11390975
- Atp1a1 (ATPase Na+/K+ transporting subunit alpha 1): enables, IPI with Atp1b1 PMID:28787093; IPI with UniProtKB:P13638 (has output sodium:potassium-exchanging ATPase complex; occurs in CA1 field of hippocampus) PMID:28787093
- Atp1a2 (ATPase Na+/K+ transporting subunit alpha 2): enables, IPI with UniProtKB:P13638 (occurs in hippocampal astrocyte; occurs in hippocampal formation; has output sodium:potassium-exchanging ATPase complex; occurs in astrocyte of the cerebral cortex; occurs in cerebral cortex) PMID:28787093
- Atp1b1 (ATPase Na+/K+ transporting subunit beta 1): enables, IPI with Atp1a1 PMID:28787093
- Atp1b2 (ATPase Na+/K+ transporting subunit beta 2): enables, IPI with Atp1a1 (has output sodium:potassium-exchanging ATPase complex; occurs in CA1 field of hippocampus) PMID:28787093; IPI with Atp1a2 (occurs in hippocampal astrocyte; occurs in hippocampal formation; has output sodium:potassium-exchanging ATPase complex; occurs in astrocyte of the cerebral cortex; occurs in cerebral cortex) PMID:28787093
- Cebpa (CCAAT/enhancer binding protein alpha): enables, IPI with Cebpb PMID:8367486; IPI with UniProtKB:Q62857 PMID:8657121
- Cebpb (CCAAT/enhancer binding protein beta): enables, IPI with UniProtKB:P35639 (occurs in nucleus) PMID:1547942; IPI with Cebpa PMID:8367486
- Ddit3 (DNA-damage inducible transcript 3): enables, IPI with Cebpa PMID:8657121; IBA; IEA; ISO
- Fcer1g (Fc epsilon receptor Ig): enables, IDA PMID:1825220
- Fzd1 (frizzled class receptor 1): enables, IPI with Fzd2 PMID:14688793; IEA
- Fzd2 (frizzled class receptor 2): enables, IPI with UniProtKB:Q08463 PMID:14688793; IEA
- Gabbr1 (gamma-aminobutyric acid type B receptor subunit 1): enables, IPI with UniProtKB:O75899 PMID:15304491
- Gclm (glutamate cysteine ligase, modifier subunit): enables, IDA PMID:16137247
- Gucy2e (guanylate cyclase 2E): enables, IDA PMID:9153227
- Gucy2f (guanylate cyclase 2F): enables, IDA PMID:9153227
- Hmgb1 (high mobility group box 1): enables, EXP (has input UniProtKB:P48061) PMID:38331917
- Kcnb1 (potassium voltage-gated channel subfamily B member 1): enables, IDA PMID:20202934
- Kcnb2 (potassium voltage-gated channel subfamily B member 2): enables, IDA PMID:20202934
- Kcnk3 (potassium two pore domain channel subfamily K member 3): enables, IDA PMID:15282272; IEA; ISO
- Kcnk9 (potassium two pore domain channel subfamily K member 9): enables, IDA PMID:15282272; IEA; ISO
- Nr4a1 (nuclear receptor subfamily 4, group A, member 1): enables, IDA PMID:10523643
- P2ry1 (purinergic receptor P2Y1): enables, IPI with Adora1 PMID:11390975
- Pafah1b1 (platelet-activating factor acetylhydrolase 1b, regulatory subunit 1): enables, ISS
- Pafah1b2 (platelet-activating factor acetylhydrolase 1b, catalytic subunit 2): enables, ISS
- Ppp2cb (protein phosphatase 2 catalytic subunit beta): enables, ISS
- Ralgapa2 (Ral GTPase activating protein catalytic subunit alpha 2): enables, IPI with UniProtKB:P86410 PMID:19520869
- Ralgapb (Ral GTPase activating protein non-catalytic subunit beta): enables, IPI with UniProtKB:P86411 PMID:19520869; ISS; ISO
- Syt1 (synaptotagmin 1): enables, IPI with Syt4 PMID:10397765
- Syt4 (synaptotagmin 4): enables, IPI with Syt1 PMID:10397765
- Tpm1 (tropomyosin 1): enables, IDA PMID:22812662; IDA PMID:7568216
- Tpm2 (tropomyosin 2): enables, IDA PMID:22812662; IDA PMID:7568216
- Tpm4 (tropomyosin 4): enables, IDA PMID:7568216

Genes annotated directly: enables, IEA (99):
- H2az1 (H2A.Z variant histone 1)
- H2az2l1 (H2A.Z histone variant 2 like 1)
- Hist3h2ba (histone cluster 3, H2ba)
- Taf4 (TATA-box binding protein associated factor 4)
- H2ac10 (H2A clustered histone 10)
- Hist1h2ac (histone cluster 1 H2A family member C)
- ENSRNOG00000062927
- H2ac12 (H2A clustered histone 12)
- H3c1 (H3 clustered histone 1)
- H2bc12 (H2B clustered histone 12)
- Taf13 (TATA-box binding protein associated factor 13)
- Hist1h2an (histone cluster 1, H2an)
- Taf9b (TATA-box binding protein associated factor 9b)
- H4c8 (H4 clustered histone 8)
- Cenpwl1 (centromere protein W like 1)
- H2ap (H2A.P histone)
- H2bc6 (H2B clustered histone 6)
- Sos2 (SOS Ras/Rho guanine nucleotide exchange factor 2)
- Pole4l1 (DNA polymerase epsilon 4, accessory subunit like 1)
- H3f3l1 (H3.3 histone like 1)
- Chrac1 (chromatin accessibility complex subunit 1)
- Hist1h2bo (histone cluster 1 H2B family member O)
- H4c1 (H4 clustered histone 1)
- H2ac18 (H2A clustered histone 18)
- H2bc21 (H2B clustered histone 21)
- Sos1 (SOS Ras/Rac guanine nucleotide exchange factor 1)
- H2bc1 (H2B clustered histone 1)
- Nfyb (nuclear transcription factor Y subunit beta)
- Hist1h2bq (histone cluster 1 H2B family member Q)
- Taf9 (TATA-box binding protein associated factor 9)
- Cenpa (centromere protein A)
- H2bc4 (H2B clustered histone 4)
- Hist1h2af (histone cluster 1 H2A family member F)
- H2bc3 (H2B clustered histone 3)
- Fzd7 (frizzled class receptor 7)
- H3f3b (H3.3 histone B)
- H2ab2 (H2A.B variant histone 2)
- Supt3h (SPT3 homolog, SAGA and STAGA complex component)
- Drap1 (Dr1 associated protein 1)
- LOC100910554 (histone H2A type 1-like)
- H2ac23 (H2A clustered histone 23)
- Hist1h2ai (histone cluster 1, H2ai)
- Taf11 (TATA-box binding protein associated factor 11)
- H3c13 (H3 clustered histone 13)
- H2al3 (H2A.L variant histone 3)
- H2ac20 (H2A clustered histone 20)
- Taf8 (TATA-box binding protein associated factor 8)
- H2bl1 (H2B.L histone variant 1)
- H2bcl2 (H2B clustered histone like 2)
- Abtb3 (ankyrin repeat and BTB domain containing 3)
- H2bc18 (H2B clustered histone 18)
- Nfyc (nuclear transcription factor Y subunit gamma)
- Taf6 (TATA-box binding protein associated factor 6)
- Taf6l (TATA-box binding protein associated factor 6 like)
- H2bc14 (H2B clustered histone 14)
- Taf11l1 (TATA-box binding protein associated factor 11 like 1)
- Taf4b (TATA-box binding protein associated factor 4b)
- Abtb2 (ankyrin repeat and BTB domain containing 2)
- H4cl1 (histone H4C like 1)
- Hist1h2ao (histone cluster 1, H2ao)
- H2bcl1 (H2B clustered histone like 1)
- Cenpw (centromere protein W)
- H2az2l3 (H2A.Z histone variant 2 like 3)
- H2bc27 (H2B clustered histone 27)
- Hist1h2al1 (histone cluster 1 H2A family like 1)
- Jam3 (junctional adhesion molecule 3)
- Macroh2a1 (macroH2A.1 histone)
- H2ax (H2A.X variant histone)
- H2aj (H2A.J histone)
- H3c10 (H3 clustered histone 10)
- Pole4 (DNA polymerase epsilon 4, accessory subunit)
- hist1h2ail2 (histone cluster 1, H2ai-like2)
- Hist1h3b (histone cluster 1, H3b)
- LOC120097727 (uncharacterized LOC120097727)
- Taf8l1 (TATA-box binding protein associated factor 8 like 1)
- Cenpt (centromere protein T)
- H2ac1 (H2A clustered histone 1)
- Hist1h2bg (histone cluster 1, H2bg)
- H2ac4 (H2A clustered histone 4)
- H4c14 (H4 clustered histone 14)
- H2ac21 (H2A clustered histone 21)
- H2az2 (H2A.Z variant histone 2)
- H3f3al3 (H3.3 histone A like 3)
- H2ac25 (H2A clustered histone 25)
- Pole3 (DNA polymerase epsilon 3, accessory subunit)
- H3c15 (H3 clustered histone 15)
- Dr1 (down-regulator of transcription 1)
- H3f3a (H3.3 histone A)
- Hist2h2aa2 (histone cluster 2 H2A family member A2)
- Taf3 (TATA-box binding protein associated factor 3)
- H2bc12l1 (H2B clustered histone 12 like 1)
- H2az2l2 (H2A.Z histone variant 2 like 2)
- H3f3bl2 (H3.3 histone B like 2)
- Taf12 (TATA-box binding protein associated factor 12)
- Supt7l (SPT7 like, STAGA complex subunit gamma)
- H2bc9 (H2B clustered histone 9)
- H2bc8 (H2B clustered histone 8)
- Macroh2a2 (macroH2A.2 histone)
- Hist1h2ah (histone cluster 1 H2A family member H)

Genes annotated directly: enables, IEA; ISO (63):
- Tcof1 (treacle ribosome biogenesis factor 1)
- Dgkd (diacylglycerol kinase, delta)
- Zbtb1 (zinc finger and BTB domain containing 1)
- Uba2 (ubiquitin-like modifier activating enzyme 2)
- Slc3a1 (solute carrier family 3 member 1)
- Chuk (component of inhibitor of nuclear factor kappa B kinase complex)
- Bhlha9 (basic helix-loop-helix family, member a9)
- Npas1 (neuronal PAS domain protein 1)
- Fbxo7 (F-box protein 7)
- Slc7a9 (solute carrier family 7 member 9)
- Atf3 (activating transcription factor 3)
- Syt5 (synaptotagmin 5)
- Qtrt2 (queuine tRNA-ribosyltransferase accessory subunit 2)
- Sim2 (SIM bHLH transcription factor 2)
- Npas3 (neuronal PAS domain protein 3)
- Bmp6 (bone morphogenetic protein 6)
- Micu3 (mitochondrial calcium uptake 3)
- P4hb (prolyl 4-hydroxylase subunit beta)
- Fzd4 (frizzled class receptor 4)
- Sim1 (SIM bHLH transcription factor 1)
- Miga2 (mitoguardin 2)
- Snx1 (sorting nexin 1)
- Ikzf3 (IKAROS family zinc finger 3)
- Pdcd6 (programmed cell death 6)
- Irak3 (interleukin-1 receptor-associated kinase 3)
- Trmt112 (tRNA methyltransferase activator subunit 11-2)
- Psmf1 (proteasome inhibitor subunit 1)
- Pglyrp4 (peptidoglycan recognition protein 4)
- Ext1 (exostosin glycosyltransferase 1)
- Mapk4 (mitogen-activated protein kinase 4)
- Taf7 (TATA-box binding protein associated factor 7)
- Ext2 (exostosin glycosyltransferase 2)
- Micu2 (mitochondrial calcium uptake 2)
- Supt5h (SPT5 homolog, DSIF elongation factor subunit)
- Fxr2 (FMR1 autosomal homolog 2)
- Irak1 (interleukin-1 receptor-associated kinase 1)
- Hip1r (huntingtin interacting protein 1 related)
- Slc51b (SLC51 subunit beta)
- Npas4 (neuronal PAS domain protein 4)
- Mettl3 (methyltransferase 3, N6-adenosine-methyltransferase complex catalytic subunit)
- Slc7a8 (solute carrier family 7 member 8)
- Sdcbp2 (syndecan binding protein 2)
- Rragd (Ras-related GTP binding D)
- Ywhah (tyrosine 3-monooxygenase/tryptophan 5-monooxygenase activation protein, eta)
- Sae1 (SUMO1 activating enzyme subunit 1)
- Mapk6 (mitogen-activated protein kinase 6)
- Il12b (interleukin 12B)
- Katnb1 (katanin regulatory subunit B1)
- Sohlh1 (spermatogenesis and oogenesis specific basic helix-loop-helix 1)
- Mlx (MAX dimerization protein MLX)
- Gpha2 (glycoprotein hormone subunit alpha 2)
- Il17f (interleukin 17F)
- Prmt5 (protein arginine methyltransferase 5)
- Tlr6 (toll-like receptor 6)
- Mttp (microsomal triglyceride transfer protein)
- Cybb (cytochrome b-245 beta chain)
- Irak2 (interleukin-1 receptor-associated kinase 2)
- Vapb (VAMP associated protein B and C)
- Rcc1 (regulator of chromosome condensation 1)
- Micu1 (mitochondrial calcium uptake 1)
- Cyba (cytochrome b-245 alpha chain)
- Rragc (Ras-related GTP binding C)
- Arnt2 (aryl hydrocarbon receptor nuclear translocator 2)

Genes annotated directly: enables, ISO (115):
- Abcg1 (ATP binding cassette subfamily G member 1)
- Abcg4 (ATP binding cassette subfamily G member 4)
- Add1 (adducin 1)
- Add2 (adducin 2)
- Adra2a (adrenoceptor alpha 2A)
- Adra2c (adrenoceptor alpha 2C)
- Adrb1 (adrenoceptor beta 1)
- Agtr1a (angiotensin II receptor, type 1a)
- Aoc3 (amine oxidase, copper containing 3)
- App (amyloid beta precursor protein)
- Atf2 (activating transcription factor 2)
- Atf6 (activating transcription factor 6)
- Aurka (aurora kinase A)
- Bak1 (BCL2-antagonist/killer 1)
- Bard1 (BRCA1 associated RING domain 1)
- Bax (BCL2 associated X, apoptosis regulator)
- Bcl11a (BCL11 transcription factor A)
- Bcl2 (BCL2, apoptosis regulator)
- Bdkrb2 (bradykinin receptor B2)
- Bhlhe40 (basic helix-loop-helix family, member e40)
- Bhlhe41 (basic helix-loop-helix family, member e41)
- Birc5 (baculoviral IAP repeat-containing 5)
- Bmal1 (basic helix-loop-helix ARNT like 1)
- Bud23 (BUD23, rRNA methyltransferase and ribosome maturation factor)
- Cav1 (caveolin 1)
- Cav2 (caveolin 2)
- Cd247 (Cd247 molecule)
- Creb3l3 (cAMP responsive element binding protein 3-like 3)
- Erbb2 (erb-b2 receptor tyrosine kinase 2)
- Erbb3 (erb-b2 receptor tyrosine kinase 3)
- Fzd9 (frizzled class receptor 9)
- Gabbr2 (gamma-aminobutyric acid type B receptor subunit 2)
- Gadd45a (growth arrest and DNA-damage-inducible, alpha)
- Gca (grancalcin)
- Gphb5 (glycoprotein hormone subunit beta 5)
- Gtf2a1 (general transcription factor 2A subunit 1)
- Gtf2a2 (general transcription factor 2A subunit 2)
- Hexa (hexosaminidase subunit alpha)
- Hip1 (huntingtin interacting protein 1)
- Hlf (HLF transcription factor, PAR bZIP family member)
- Hnf1a (HNF1 homeobox A)
- Hsf1 (heat shock transcription factor 1)
- Ikbkb (inhibitor of nuclear factor kappa B kinase subunit beta)
- Ikbkg (inhibitor of nuclear factor kappa B kinase regulatory subunit gamma)
- Il12a (interleukin 12A)
- Il17a (interleukin 17A)
- Itga3 (integrin subunit alpha 3)
- Itgb1 (integrin subunit beta 1)
- Jdp2 (Jun dimerization protein 2)
- Katna1 (katanin catalytic subunit A1)
- Kcnk16 (potassium two pore domain channel subfamily K member 16)
- Kcnk5 (potassium two pore domain channel subfamily K member 5)
- LOC134485743 (peptidoglycan recognition protein 3-like)
- Lsm5 (LSM5 homolog, U6 small nuclear RNA and mRNA degradation associated)
- Mcl1 (MCL1 apoptosis regulator, BCL2 family member)
- Mef2a (myocyte enhancer factor 2a)
- Mef2c (myocyte enhancer factor 2C)
- Mef2d (myocyte enhancer factor 2D)
- Miga1 (mitoguardin 1)
- Mlxipl (MLX interacting protein-like)
- Nae1 (NEDD8 activating enzyme E1 subunit 1)
- Neurod1 (neuronal differentiation 1)
- Nfe2l1 (NFE2 like bZIP transcription factor 1)
- Nolc1 (nucleolar and coiled-body phosphoprotein 1)
- Pdgfa (platelet derived growth factor subunit A)
- Pdgfb (platelet derived growth factor subunit B)
- Pef1 (penta-EF hand domain containing 1)
- Pglyrp3 (peptidoglycan recognition protein 3)
- Phb1 (prohibitin 1)
- Phb2 (prohibitin 2)
- Pik3r1 (phosphoinositide-3-kinase regulatory subunit 1)
- Pik3r2 (phosphoinositide-3-kinase regulatory subunit 2)
- Pml (PML nuclear body scaffold)
- Ppp2r1a (protein phosphatase 2 scaffold subunit A alpha)
- Ralgapa1 (Ral GTPase activating protein catalytic subunit alpha 1)
- Ran (RAN, member RAS oncogene family)
- Runx1 (RUNX family transcription factor 1)
- Sdcbp (syndecan binding protein)
- Sephs1 (selenophosphate synthetase 1)
- Slc3a2 (solute carrier family 3 member 2)
- Slc51a (solute carrier family 51 member A)
- Smc1a (structural maintenance of chromosomes 1A)
- Smc3 (structural maintenance of chromosomes 3)
- Snx2 (sorting nexin 2)
- Sohlh2 (spermatogenesis and oogenesis specific basic helix-loop-helix 2)
- Sri (sorcin)
- Sstr1 (somatostatin receptor 1)
- Sstr2 (somatostatin receptor 2)
- Supt4h1 (SPT4 homolog, DSIF elongation factor subunit)
- Syt10 (synaptotagmin 10)
- Syt3 (synaptotagmin 3)
- Syt6 (synaptotagmin 6)
- Taf1 (TATA-box binding protein associated factor 1)
- Tenm1 (teneurin transmembrane protein 1)
- Tenm3 (teneurin transmembrane protein 3)
- Tfap2b (transcription factor AP-2 beta)
- Tfe3 (transcription factor binding to IGHM enhancer 3)
- Tfeb (transcription factor EB)
- Tlr4 (toll-like receptor 4)
- Top2a (DNA topoisomerase II alpha)
- Tp53 (tumor protein p53)
- Tuba1a (tubulin, alpha 1A)
- Uba3 (ubiquitin-like modifier activating enzyme 3)
- Ugt1a1 (UDP glucuronosyltransferase family 1 member A1)
- Ugt1a2 (UDP glucuronosyltransferase 1 family, polypeptide A2)
- Ugt1a5 (UDP glucuronosyltransferase family 1 member A5)
- Ugt1a6a (UDP glucuronosyltransferase family 1 member A6a)
- Ugt1a8 (UDP glucuronosyltransferase family 1 member A8)
- Ugt1a9 (UDP glucuronosyltransferase family 1 member A9)
- Usf1 (upstream transcription factor 1)
- Usf2 (upstream transcription factor 2, c-fos interacting)
- Vapa (VAMP associated protein A)
- Ywhae (tyrosine 3-monooxygenase/tryptophan 5-monooxygenase activation protein, epsilon)
- Zfp318 (zinc finger protein 318)
- Zfp397 (zinc finger protein 397)

Genes annotated directly: enables, ISS; ISO (28):
Adra1a, Adra1b, Ahr, Apoa2, Arnt, Duox1, Epas1, Fmr1, Fxr1, Hif1a, Kcnk13, Kcnk2, Krt1, Krt10, Krt25, Neurod2, Nr4a2, Ppp2ca, Rraga, Tcf12, Tcf3, Tcf4, Tenm2, Tubb2b, Xbp1,
Zhx1, Zhx2, Zhx3

Genes annotated directly: enables, ISS; IEA; ISO (7):
- Abcg5 (ATP binding cassette subfamily G member 5)
- Abcg8 (ATP binding cassette subfamily G member 8)
- Atf4 (activating transcription factor 4)
- Dbp (D-box binding PAR bZIP transcription factor)
- Kcnk1 (potassium two pore domain channel subfamily K member 1)
- Kcnk12 (potassium two pore domain channel subfamily K member 12)
- Pafah1b3 (platelet-activating factor acetylhydrolase 1b, catalytic subunit 3)

Shown not to apply (1):
- Syt6 : enables, ISO

Identifier: GO:0046982
Parent terms: is a protein dimerization activity
